TG(18:2(9Z,12Z)/20:2n6/20:5(5Z,8Z,11Z,14Z,17Z))
Homo sapiens, Harmonizome dataset HMDB Metabolites of Enzymes

Link: http://www.hmdb.ca/metabolites/HMDB52662
Set type: metabolite
Association: protein-metabolite associations by manual literature curation
Measurement: association by literature curation

Genes (34):
- SLC27A1 (solute carrier family 27 member 1)
- APOC3 (apolipoprotein C3)
- PNLIPRP2 (pancreatic lipase related protein 2 (gene/pseudogene))
- CD36 (CD36 molecule (CD36 blood group))
- CETP (cholesteryl ester transfer protein)
- LIPE (lipase E, hormone sensitive type)
- LIPG (lipase G, endothelial type)
- PNPLA4 (patatin like domain 4, phospholipase and triacylglycerol lipase)
- LIPA (lipase A, lysosomal acid type)
- CPT1B (carnitine palmitoyltransferase 1B)
- CPT2 (carnitine palmitoyltransferase 2)
- MGLL (monoglyceride lipase)
- CEL (carboxyl ester lipase)
- APOA4 (apolipoprotein A4)
- LPL (lipoprotein lipase)
- PNLIP (pancreatic lipase)
- MOGAT2 (monoacylglycerol O-acyltransferase 2)
- LIPC (lipase C, hepatic type)
- MOGAT1 (monoacylglycerol O-acyltransferase 1)
- APOA5 (apolipoprotein A5)
- APOE (apolipoprotein E)
- DGAT2 (diacylglycerol O-acyltransferase 2)
- CPT1A (carnitine palmitoyltransferase 1A)
- P4HB (prolyl 4-hydroxylase subunit beta)
- CES1 (carboxylesterase 1)
- LIPF (lipase F, gastric type)
- APOB (apolipoprotein B)
- MTTP (microsomal triglyceride transfer protein)
- APOA1 (apolipoprotein A1)
- PLB1 (phospholipase B1)
- PNLIPRP1 (pancreatic lipase related protein 1)
- PNPLA3 (patatin like domain 3, 1-acylglycerol-3-phosphate O-acyltransferase)
- DGAT1 (diacylglycerol O-acyltransferase 1)
- MOGAT3 (monoacylglycerol O-acyltransferase 3)
